# isocitrate dehydrogenase complex (NAD+)

Organism: Aspergillus nidulans FGSC A4
Source: Gene Ontology annotations
Aspect: cellular component
Evidence codes: IEA electronic annotation

Complex that possesses isocitrate dehydrogenase (NAD+) activity.

Genes annotated directly (1):
- ANIA_01003 (isocitrate dehydrogenase (NAD(+)) IDH2): part of, IEA

Identifier: GO:0045242
Parent terms: is a tricarboxylic acid cycle heteromeric enzyme complex; is a oxidoreductase complex
